# il10

Organism: Homo sapiens
Source: Harmonizome dataset GeneRIF Biological Term Annotations
Set type: biological term
Association: gene-biological term associations from literature-supported statements describing functions of genes
Measurement: association by literature curation

Interacting selectively and non-covalently with the interleukin-10 receptor. (Gene Ontology, GO_0005141)

Genes (307):
SELP, PTGS2, TWIST2, TNFSF13B, CXCL10, SMAD7, NQO1, STAT5A, BCL2, SERPINA1, HLA-DRB1, IL13, PTPN6, NFKB1, CCL17, CD163, IL2RA, TRAF3, NPPB, SIGLEC9, CXCL12, ELAVL1, CD4, DBH, IFNA1,
TLR4, FLG, MTRR, IL10, HMOX1, CD209, IL6, SOCS3, HMGB1, TNFRSF18, CDK9, IL4, MIR223, FOXO1, PDCD1, CSF1, IL33, CEBPB, FAS, TNFAIP3, NFATC2, HLA-DQB1, TIMP1, IL1R1, IGF1,
IRF3, CCL22, IFNL1, TNFSF11, ETV3, VCAM1, HSPA4, PAEP, IL2, MIR106A, SP1, BLTP3A, AGER, GNMT, IL10RA, IL22RA1, IL23R, TNFSF18, FCGR2A, CLEC10A, PRKAR1A, IL12RB2, AHR, IL18, RIPK2,
NOS3, IFNB1, CD276, PTPN22, CD5, MIRLET7A1, TLR1, MEG3, SELPLG, TRPM2, SLC6A4, IL11, ZNF366, IL5, IL1A, RELA, UCN3, IL10RB, ADIPOQ, THBS1, BAX, CXCL8, IL21, IFNL2, NOC3L,
BTRC, GNAS-AS1, STAT1, MEF2A, IL23A, TNFRSF13C, IDO1, HNRNPD, MAFB, F3, IL12B, TGFBR2, PTX3, NPM1, TNIP3, FOXP3, IL32, GSK3A, ZFP36, CARD11, FLI1, C3, TNF, IFNLR1, CXCL13,
MYO18A, IL20RA, TLR7, IFNG, CD19, TLR9, FCGR3B, FTH1, HAMP, CD274, IL26, LILRB2, P2RX7, CD28, GZMB, VIPR2, SFTPA1, IL1B, IL9R, FLT3, KLF4, IL27, ICAM1, JUN, ELK1,
S100A10, TLR6, ADCYAP1R1, CCR6, NR1H3, SERPINA3, IL22, EGR1, HNRNPA1, CTLA4, CCL3, MAPK8, ARPC2, TGFBR1, DICER1, ANGPT2, HSPD1, TLR8, CCL2, APP, FLT1, MAPK14, POR, CD34, PTAFR,
TGFB1, LGALS1, S100B, IFNL3, EIF2AK2, IL15, VDR, NCF1B, MAPK11, NT5E, PRDM1, CD80, HMGCR, CCL3L1, NFATC1, CRP, TLR2, CD36, LTA, NOD2, TNFRSF1A, PIK3CA, VEGFA, CD14, NDRG2,
WT1, MAPK3, IFNGR1, IFNA2, MAF, MIR27A, SBNO2, BCL3, TP53, SLURP1, ICOS, HLA-G, CCL19, HAVCR2, BTLA, JAK3, ADRB2, IL20, IL24, PARP1, CD180, ABCB1, DRD4, CD40, IL36RN,
IL9, IL12A, TNNI3, MARCHF1, IL17A, ATG5, FASLG, LY96, ABCA1, STAT5B, MIRLET7C, TNFRSF8, ALK, MUC1, CREB1, NR3C1, LYN, PRKCD, CCL18, CD70, GSK3B, ITGB3, HGF, JAK1, PSCA,
AKT1, IL19, PDCD4, HRAS, PTPN11, MMP2, CEBPA, ENO2, NR1D1, OLR1, IL1RN, CCL5, CYP3A5, ADIPOR2, CYP19A1, CSF2, MIR193B, PRKCB, SPP1, ATF3, TNFRSF11A, IRF4, ID3, HMGA1, TGFB2,
LEP, TIRAP, IL16, JAZF1, TSC22D3, COMT, IFNE, PTPRN, STAT3, CXCR5, CIP2A, CSRP2, MAPK1, DCN, HLA-B, TIMP3, CCR5, TNIP1, PPARG, APOE, MMP9, IL1R2, UCN2, ADIPOR1, F2,
ADAM17, S100A4, CD27, KDR, DEFB1, CD46, FCGR3A
